microRNA set: Ern2
Species: Mus musculus
Database: miEAA, miRTarBase mature

microRNAs (3):
- mmu-miR-129-5p
- mmu-miR-33-5p
- mmu-miR-450b-5p
